Pyriform aperture stenosis
Homo sapiens, Human Phenotype Ontology gene annotations

Narrowing of the anterior nasal aperture (piriform or pyriform aperture), which is a pear-shaped opening in the skull that forms the bony inlet of the nose.

Identifier: HP:0025011
Parent terms: is a Abnormal nasal morphology

Genes with this phenotype in their diseases (1):
- SHH (sonic hedgehog signaling molecule): solitary median maxillary central incisor syndrome (OMIM:147250)
